Organism: Homo sapiens
Source: ChEA3 tissue library, urinary
Content: genes co-expressed with the factor in samples of this tissue

Co-expressed genes (300):
FBXL22, DES, ARHGEF25, RP11-248C1.3, MRGPRF, ADGRD1, PODN, CSPG4, CTD-2547E10.6, LMOD1, CADM3, FHL1, RP11-231C14.6, SSPN, MYL9, FGF7, HMCN2, ENPP7P4, RP11-632K20.2, TTC23, RAB44, CIDEC, UBE2Q2P6, KRT18P60, LMAN1L,
SERTM2, SYNM, PRICKLE2, OR8T1P, FILIP1, PRAC2, RP11-433C9.3, CEACAM20, KRT8P47, RTL1, RP11-403I13.4, RP11-613H2.1, TRGV4, CSPG4P5, OR5BT1P, AP005242.1, RP13-228J13.10, PPP1R2P4, C3orf80, FGF10, AL135791.1, AC013461.1, CDX1, SLC39A12, OR7E101P,
RBMY2AP, IL21, UBE2Q2P11, CDR1, RP11-231I13.2, RP11-15B24.3, GOLGA2P2Y, DRC11L, RBMY2BP, RP11-342A23.1, RBMY2NP, RP11-481L19.3, RP11-145E5.5, RP11-206L10.8, SVIL2P, AL365273.1, KIZ, CHSY3, RBMY2CP, RBMY2DP, RSU1P3, CSPG4P11, DEFB131A, H1-12P, RP11-741G21.1,
RP11-91K8.4, MRPL35P2, HTR2A, CPLX3, ILK, TBX5, RRN3P2, RP11-454P7.3, RP11-192N10.2, SERPINA15P, RP11-179A10.3, RP11-98L5.5, CTC-490E21.12, VIPR2, PRIM2, IFITM4P, HMGN2P19, MS4A15, FAM90A2P, OR7E13P, ATP8A2P1, RP11-1221G12.2, ACSM4, RP5-944M2.4, INHCAP,
DEFB109A, TRGV5, CTD-2207L17.1, AF001550.9, LAMA2, TRBV27, CHRM2, NBPF5P, RP11-74M13.6, NPIPB1P, HNRNPA1P76, CTC-295J13.3, PIK3R6, RP11-98L12.2, FAM74A3, NUP210P3, RP1-37E16.12, BLID, OR7E12P, RP11-404P21.9, TRAJ53, TPTE2P5, MYOT, ZNF512, STON1-GTF2A1L,
RP11-686G8.1, RP11-478C6.2, AC005779.2, RP11-672F9.1, SRD5A2, SEMG1, RPSAP41, RP13-33H18.1, GPR79P, DEFB109B, SHISA6, OSTN, RPS10P14, KDM8, OR8B10P, CCDC150P1, AC090774.2, TDH, FAM91A3P, CICP4, STARD5, KLHL42, ACTA2, PAGE2B, TBX20,
RP11-481L19.2, TRAV8-3, ULK4P1, UBE2L2, RP11-529I21.2, RP3-370M22.8, CC2D2B, ANKRD20A18P, TUBB8P11, OR8B1P, RP11-55J15.2, RP11-506K19.1, PRKG1, CTD-2547E10.3, GIMD1, CSAG2, RP1-300I2.3, HSFY2, RP11-212D3.2, RP11-844P9.2, RP11-1277A3.2, TANGO6, RP4-809F18.1, RPL23AP53, RP11-401E9.3,
PHF24, HCG22, RP11-303G3.6, HMGN2P20, ZCCHC18, RP11-241I20.4, RP11-472I20.5, H3-7, RP11-903H12.5, ATE1OSP, RFPL3S, OR2C3, UBE2Q2P16, ACYP2, ITLN2, PARP4P3, KRTAP5-10, GPR146, AC009491.2, RP11-497H16.7, RP4-777O23.3, CH17-13I23.3, ZCCHC24, TBC1D26, FAM90A1,
GOLGA8M, MBL3P, HCG27, AC016991.1, RP11-353N4.5, AC131097.4, SIGLEC16, PFN1P6, AC087499.9, MYOC, PTMAP4, BMS1P3, TRGV2, RP11-69H7.2, NBPF7P, RP11-12A20.11, ZNF337, ENPP7P1, FGF14, RFPL1, OR8B6P, OR52H2P, CD99P1, RPL23AP1, MRPS31P4,
RP11-382B18.5, CYP4F24P, ULK4P2, C3orf86P, RP11-848G14.2, RP11-132M7.2, RTP1, IDSP1, AF011889.5, ANOS2P, CACNB2, RP11-458D21.5, FBXL13, FAM238A, BMS1P4, RP11-1305N21.3, AC092835.2, RP11-402G3.3, ARSLP1, ADAM20P1, RP11-611L7.2, RP11-81A22.5, TSLP, LDHAL6B, TSSK1B,
PARGP1, ST6GALNAC5, HSD17B6, CCDC80, RP11-551L14.8, RP11-403P17.5, UHRF2P1, RAB28P5, RP11-402G3.5, RP11-211G3.2, RBMY2EP, GARIN4, ZRANB1, AC243587.1, HMGN2P5, ZNRF2P2, MYOCD, RPL23AP11, CACNA1C, SMTN, TEX21P, RPL23AP34, RP11-212P7.1, RP11-175I6.1, PRPH,
MYH11, ZPR1P1, ANTXRLP1, SERGEF, SLC24A3, LINC00674, ZNF705A, ZFP90, CCDC192, ZNF550, NBPF1, CHMP4A, ADAM21, NRG2, CASP8AP2, FAM86HP, RP11-274B21.13, PFN1P4, RP11-763B22.3, OR5BK1P, AGAP10P, SPDYE18, TMEM247, P2RX1, TTBK2

Transcription factor: HAND2 (heart and neural crest derivatives expressed 2)
